negative regulation of neuron differentiation (GO:0045665)
Homo sapiens, miEAA, GO Annotations indirect mature

microRNAs (352):
hsa-miR-7159-5p, hsa-miR-4271, hsa-miR-105-5p, hsa-miR-516a-5p, hsa-miR-4422, hsa-miR-5192, hsa-let-7c-5p, hsa-miR-340-3p, hsa-miR-302d-3p, hsa-miR-519d-3p, hsa-miR-362-3p, hsa-miR-23a-3p, hsa-miR-6124, hsa-miR-335-5p, hsa-miR-4660, hsa-miR-570-3p, hsa-miR-526b-3p, hsa-miR-378b, hsa-miR-520a-3p, hsa-miR-1-3p, hsa-miR-4433a-3p, hsa-miR-4725-3p, hsa-miR-128-3p, hsa-miR-6752-5p, hsa-miR-1296-3p,
hsa-miR-1237-5p, hsa-miR-320a-3p, hsa-miR-30b-5p, hsa-miR-873-3p, hsa-miR-6515-3p, hsa-miR-608, hsa-miR-4433b-3p, hsa-miR-4676-3p, hsa-miR-6129, hsa-miR-4324, hsa-miR-450b-5p, hsa-miR-6731-5p, hsa-miR-4476, hsa-miR-30c-5p, hsa-miR-208a-3p, hsa-miR-330-5p, hsa-miR-6835-3p, hsa-miR-5688, hsa-miR-7155-5p, hsa-miR-548as-3p, hsa-miR-199b-5p, hsa-miR-1266-5p, hsa-miR-302b-3p, hsa-miR-676-5p, hsa-miR-665,
hsa-miR-3662, hsa-miR-6748-3p, hsa-miR-6756-5p, hsa-miR-4282, hsa-miR-6895-3p, hsa-miR-96-5p, hsa-miR-4747-5p, hsa-miR-4434, hsa-miR-7853-5p, hsa-miR-6864-3p, hsa-miR-410-3p, hsa-miR-1255b-2-3p, hsa-miR-3658, hsa-miR-5196-5p, hsa-miR-6133, hsa-miR-6833-3p, hsa-miR-2278, hsa-miR-3646, hsa-miR-562, hsa-miR-765, hsa-miR-6855-5p, hsa-miR-29a-3p, hsa-miR-10a-3p, hsa-miR-92a-2-5p, hsa-miR-452-5p,
hsa-miR-4701-3p, hsa-miR-130b-3p, hsa-miR-6888-3p, hsa-miR-4451, hsa-miR-371a-5p, hsa-miR-548n, hsa-miR-4659a-3p, hsa-miR-6818-3p, hsa-miR-7110-5p, hsa-miR-7110-3p, hsa-miR-296-3p, hsa-miR-378f, hsa-miR-429, hsa-miR-4638-3p, hsa-miR-1207-5p, hsa-miR-7-1-3p, hsa-miR-875-3p, hsa-miR-6809-3p, hsa-miR-7856-5p, hsa-miR-6783-5p, hsa-miR-6722-3p, hsa-miR-3606-3p, hsa-miR-16-5p, hsa-miR-17-5p, hsa-miR-1181,
hsa-miR-3170, hsa-miR-124-3p, hsa-miR-216a-5p, hsa-miR-29b-3p, hsa-miR-6873-5p, hsa-miR-4447, hsa-miR-6873-3p, hsa-miR-520b-3p, hsa-miR-7844-5p, hsa-miR-3116, hsa-miR-149-3p, hsa-miR-620, hsa-miR-6758-5p, hsa-miR-6738-5p, hsa-miR-5698, hsa-miR-4719, hsa-miR-6842-5p, hsa-miR-6716-3p, hsa-miR-4516, hsa-miR-6817-3p, hsa-miR-4525, hsa-miR-548l, hsa-miR-6771-3p, hsa-miR-22-3p, hsa-miR-106b-5p,
hsa-miR-7847-3p, hsa-miR-6875-3p, hsa-miR-1253, hsa-miR-513a-3p, hsa-miR-137-3p, hsa-miR-4693-3p, hsa-miR-412-3p, hsa-miR-495-3p, hsa-miR-3925-3p, hsa-miR-6892-3p, hsa-miR-4665-5p, hsa-miR-3179, hsa-miR-3617-5p, hsa-miR-6777-5p, hsa-miR-5194, hsa-miR-10a-5p, hsa-miR-8089, hsa-miR-6083, hsa-miR-4651, hsa-miR-4779, hsa-miR-5586-3p, hsa-miR-1252-3p, hsa-miR-637, hsa-miR-1245b-3p, hsa-miR-6883-5p,
hsa-miR-4768-5p, hsa-miR-339-5p, hsa-miR-326, hsa-miR-142-5p, hsa-miR-663a, hsa-miR-34b-3p, hsa-miR-7154-3p, hsa-miR-3148, hsa-miR-766-3p, hsa-miR-539-5p, hsa-miR-520d-3p, hsa-miR-148a-5p, hsa-miR-8085, hsa-miR-1321, hsa-miR-6512-3p, hsa-miR-372-3p, hsa-miR-4251, hsa-miR-6870-5p, hsa-miR-4652-3p, hsa-miR-4700-5p, hsa-miR-222-3p, hsa-let-7b-5p, hsa-miR-345-3p, hsa-miR-486-3p, hsa-miR-1909-3p,
hsa-miR-4533, hsa-miR-4667-5p, hsa-miR-375-3p, hsa-miR-513c-3p, hsa-miR-125b-5p, hsa-miR-100-3p, hsa-miR-5584-3p, hsa-miR-5703, hsa-miR-1910-5p, hsa-miR-4446-5p, hsa-miR-379-5p, hsa-miR-4728-5p, hsa-miR-593-3p, hsa-miR-4772-3p, hsa-miR-3141, hsa-miR-6783-3p, hsa-miR-1275, hsa-miR-205-5p, hsa-miR-3672, hsa-miR-340-5p, hsa-miR-423-3p, hsa-miR-4690-5p, hsa-miR-4683, hsa-miR-4732-3p, hsa-miR-4802-3p,
hsa-miR-378e, hsa-miR-3120-5p, hsa-miR-499a-5p, hsa-miR-6846-5p, hsa-miR-6825-5p, hsa-miR-766-5p, hsa-miR-3614-5p, hsa-miR-378c, hsa-miR-6721-5p, hsa-miR-21-5p, hsa-miR-4531, hsa-miR-4778-3p, hsa-miR-4323, hsa-miR-6720-5p, hsa-miR-892c-3p, hsa-miR-4756-5p, hsa-miR-3175, hsa-miR-6776-5p, hsa-miR-4796-3p, hsa-miR-670-5p, hsa-miR-203a-3p, hsa-miR-149-5p, hsa-miR-146a-5p, hsa-miR-6852-5p, hsa-miR-329-3p,
hsa-miR-208b-3p, hsa-miR-1236-3p, hsa-miR-145-5p, hsa-miR-942-5p, hsa-miR-505-3p, hsa-miR-638, hsa-miR-4668-5p, hsa-miR-3609, hsa-miR-125a-5p, hsa-miR-522-3p, hsa-miR-126-3p, hsa-miR-4697-5p, hsa-miR-302a-3p, hsa-miR-20b-5p, hsa-miR-5681a, hsa-miR-520e-3p, hsa-miR-6780b-5p, hsa-miR-138-2-3p, hsa-miR-342-3p, hsa-miR-122-5p, hsa-miR-378a-3p, hsa-miR-6849-3p, hsa-miR-34c-5p, hsa-miR-4488, hsa-miR-302c-5p,
hsa-miR-1914-3p, hsa-miR-24-3p, hsa-miR-4763-3p, hsa-miR-4481, hsa-miR-4650-3p, hsa-miR-29c-3p, hsa-miR-6876-5p, hsa-miR-4428, hsa-miR-1304-3p, hsa-miR-4693-5p, hsa-miR-642a-5p, hsa-miR-4753-3p, hsa-miR-26b-5p, hsa-miR-7106-5p, hsa-miR-378h, hsa-miR-4510, hsa-miR-190a-3p, hsa-miR-34a-5p, hsa-miR-378d, hsa-miR-378i, hsa-miR-3529-5p, hsa-miR-1270, hsa-miR-7111-5p, hsa-miR-4745-5p, hsa-miR-28-3p,
hsa-miR-4534, hsa-miR-6766-5p, hsa-miR-302e, hsa-miR-542-3p, hsa-miR-548c-3p, hsa-miR-9-3p, hsa-miR-939-3p, hsa-miR-4742-5p, hsa-miR-422a, hsa-miR-5010-5p, hsa-miR-6889-5p, hsa-miR-6742-3p, hsa-miR-6827-3p, hsa-miR-6838-3p, hsa-miR-494-3p, hsa-miR-6769a-3p, hsa-miR-6848-5p, hsa-miR-4706, hsa-miR-5197-3p, hsa-miR-140-5p, hsa-miR-641, hsa-miR-9-5p, hsa-miR-6890-3p, hsa-miR-4752, hsa-miR-1262,
hsa-miR-193b-5p, hsa-miR-7-2-3p, hsa-miR-6894-5p, hsa-miR-4739, hsa-miR-4319, hsa-miR-4659b-3p, hsa-miR-6736-5p, hsa-miR-381-5p, hsa-miR-5590-3p, hsa-miR-661, hsa-miR-6833-5p, hsa-miR-2276-5p, hsa-miR-3664-3p, hsa-miR-548ah-5p, hsa-miR-92a-3p, hsa-miR-302c-3p, hsa-miR-6878-5p, hsa-miR-1908-5p, hsa-miR-4743-3p, hsa-miR-20a-5p, hsa-miR-625-5p, hsa-miR-4723-5p, hsa-miR-3943, hsa-miR-4284, hsa-miR-106a-5p,
hsa-miR-373-3p, hsa-miR-6787-5p, hsa-miR-627-3p, hsa-miR-4749-5p, hsa-miR-3679-3p, hsa-let-7i-5p, hsa-miR-4518, hsa-miR-1343-3p, hsa-miR-646, hsa-miR-1225-3p, hsa-miR-552-5p, hsa-miR-6127, hsa-miR-93-5p, hsa-miR-524-5p, hsa-miR-421, hsa-miR-4472, hsa-miR-6732-5p, hsa-miR-302a-5p, hsa-miR-548e-5p, hsa-miR-4468, hsa-miR-6830-3p, hsa-miR-6130, hsa-miR-6782-5p, hsa-miR-520c-3p, hsa-miR-6785-5p,
hsa-miR-130b-5p, hsa-miR-4504
